Organism: Homo sapiens
Source: MSigDB 2026.2.Hs, GO biological process

Members (83):
- CHUK (component of inhibitor of nuclear factor kappa B kinase complex)
- RAB7B (RAB7B, member RAS oncogene family)
- TICAM1 (TIR domain containing adaptor molecule 1)
- MASP2 (MBL associated serine protease 2)
- AP3B1 (adaptor related protein complex 3 subunit beta 1)
- RAB11FIP2 (RAB11 family interacting protein 2)
- APPL2 (adaptor protein, phosphotyrosine interacting with PH domain and leucine zipper 2)
- TLR2 (toll like receptor 2)
- S100A14 (S100 calcium binding protein A14)
- MIR140 (microRNA 140)
- TLR5 (toll like receptor 5)
- SCIMP (SLP adaptor and CSK interacting membrane protein)
- TLR4 (toll like receptor 4)
- TRIL (TLR4 interactor with leucine rich repeats)
- FCN2 (ficolin 2)
- RIPK2 (receptor interacting serine/threonine kinase 2)
- MYD88 (MYD88 innate immune signal transduction adaptor)
- ZNRF1 (zinc and ring finger 1)
- IRF3 (interferon regulatory factor 3)
- TBK1 (TANK binding kinase 1)
- MASP1 (MBL associated serine protease 1)
- NR1H3 (nuclear receptor subfamily 1 group H member 3)
- DAB2IP (DAB2 interacting protein)
- MIR200C (microRNA 200c)
- TLR1 (toll like receptor 1)
- CLEC7A (C-type lectin domain containing 7A)
- TNIP3 (TNFAIP3 interacting protein 3)
- LBP (lipopolysaccharide binding protein)
- ECSIT (ECSIT signaling integrator)
- MBL2 (mannose binding lectin 2)
- COLEC10 (collectin subfamily member 10)
- PTPN22 (protein tyrosine phosphatase non-receptor type 22)
- LY96 (lymphocyte antigen 96)
- FCN3 (ficolin 3)
- COLEC11 (collectin subfamily member 11)
- WDFY1 (WD repeat and FYVE domain containing 1)
- CD14 (CD14 molecule)
- HMGB1 (high mobility group box 1)
- PIK3R1 (phosphoinositide-3-kinase regulatory subunit 1)
- IFI35 (interferon induced protein 35)
- MAP3K7 (mitogen-activated protein kinase kinase kinase 7)
- PIK3AP1 (phosphoinositide-3-kinase adaptor protein 1)
- OAS1 (2'-5'-oligoadenylate synthetase 1)
- MIR708 (microRNA 708)
- IRAK4 (interleukin 1 receptor associated kinase 4)
- TRAF6 (TNF receptor associated factor 6)
- TIRAP (TIR domain containing adaptor protein)
- TRAF3 (TNF receptor associated factor 3)
- MIR210 (microRNA 210)
- FFAR2 (free fatty acid receptor 2)
- TAX1BP1 (Tax1 binding protein 1)
- MIR200B (microRNA 200b)
- TICAM2 (TIR domain containing adaptor molecule 2)
- TLR6 (toll like receptor 6)
- LILRA2 (leukocyte immunoglobulin like receptor A2)
- CD36 (CD36 molecule (CD36 blood group))
- RELA (RELA proto-oncogene, NF-kB subunit)
- MIR20A (microRNA 20a)
- LTF (lactotransferrin)
- TRIM32 (tripartite motif containing 32)
- TNFAIP3 (TNF alpha induced protein 3)
- IRAK2 (interleukin 1 receptor associated kinase 2)
- SQSTM1 (sequestosome 1)
- ACOD1 (aconitate decarboxylase 1)
- TNIP2 (TNFAIP3 interacting protein 2)
- MIR149 (microRNA 149)
- MIR146A (microRNA 146a)
- SYK (spleen associated tyrosine kinase)
- NR1D1 (nuclear receptor subfamily 1 group D member 1)
- NFKBIA (NFKB inhibitor alpha)
- F2RL1 (F2R like trypsin receptor 1)
- PJA2 (praja ring finger ubiquitin ligase 2)
- IRAK1 (interleukin 1 receptor associated kinase 1)
- APPL1 (adaptor protein, phosphotyrosine interacting with PH domain and leucine zipper 1)
- CYBA (cytochrome b-245 alpha chain)
- NINJ1 (ninjurin 1)
- NMI (N-myc and STAT interactor)
- BPIFB1 (BPI fold containing family B member 1)
- LYN (LYN proto-oncogene, Src family tyrosine kinase)
- MFHAS1 (multifunctional ROCO family signaling regulator 1)
- FCN1 (ficolin 1)
- PRKCE (protein kinase C epsilon)
- TREM2 (triggering receptor expressed on myeloid cells 2)

Gene list: GOBP_CELL_SURFACE_PATTERN_RECOGNITION_RECEPTOR_SIGNALING_PATHWAY
cell surface pattern recognition receptor signaling pathway
Exact source: GO:0002752
